Pseudoalteromonas carrageenovora: curated Gene Ontology annotations
Source: UniProt-GOA
Evidence codes: IDA direct assay

lambda-carrageenase activity (molecular function, GO:0033957)
- cglA (Lambda-carrageenase): enables, IDA PMID:17269933

polysaccharide catabolic process (biological process, GO:0000272)
- cglA: involved in, IDA PMID:17269933

extracellular region (cellular component, GO:0005576)
- cglA: located in, IDA PMID:17269933
